Cell type: OPC_35, allen brain
Species: Homo sapiens
Database: Human Reference Atlas ASCT+B tables
Located in: gray matter of forebrain
Organ: allen brain
References: Siletti, Kimberly et al. 2022. "Transcriptomic diversity of cell types across the adult human brain." bioRxiv. https://doi.org/10.1101/2022.10.12.511898; https://doi.org/10.1101/2022.10.12.511898

Gene markers (3):
RP4-668E10.4 MIR3681HG OLIG1
